reproductive longevity extended
Caenorhabditis elegans, WormBase phenotype annotations

Animals continue to produce progeny significantly past the time reproduction stops in control animals.

Identifier: WBPhenotype:0001961
Parent terms: is a aging variant

Genes whose perturbation gives this phenotype (5):
- tdo-2 (Tryptophan 2,3-dioxygenase): (allele) WBPaper00050548
- age-1 (Phosphatidylinositol 3-kinase age-1): (allele) WBPaper00038523
- phm-2 (Pharyngeal muscle protein 2): (allele) WBPaper00038523
- daf-2 (Insulin-like receptor subunit beta;Protein kinase domain-containing protein;receptor protein-tyrosine kinase): (allele) WBPaper00031688; (RNAi) WBPaper00027157; (RNAi) WBPaper00037682
- sma-9 (Transcription factor sma-9): (RNAi) WBPaper00037682
